Relations of Homo sapiens CHST2 in MSigDB transcription factor motif sets, through Pathway Commons

CHST2 has its expression controlled by CDX2; HSF1; HSF2.